Organism: Danio rerio
Source: Gene Ontology annotations
Aspect: biological process
Evidence codes: IBA biological aspect of ancestor

Genes annotated directly (1):
- ide (insulin degrading enzyme): involved in, IBA

Further genes annotated to more specific terms (1):
- dio1 (iodothyronine deiodinase 1)

GO term: hormone catabolic process
The chemical reactions and pathways resulting in the breakdown of any hormone, naturally occurring substances secreted by specialized cells that affects the metabolism or behavior of other cells possessing functional receptors for the hormone.
Identifier: GO:0042447
Synonyms: hormone breakdown; hormone catabolism; hormone degradation
Parent terms: is a catabolic process; is a hormone metabolic process
Child terms with annotated genes: thyroid hormone catabolic process (1)
